Organism: Homo sapiens
Source: GenCC gene-disease validity submissions

Genes (1):
- TMPRSS6 (transmembrane serine protease 6): definitive (autosomal recessive, ClinGen) PMID:18451267 PMID:21115976; strong (autosomal recessive, Genomics England PanelApp); strong (autosomal recessive, Labcorp Genetics (formerly Invitae)) PMID:20232450 PMID:25156943; supportive (autosomal recessive, Orphanet) PMID:19357398 PMID:20232450; 2 more

Disease: IRIDA syndrome
Identifier: MONDO:0008788
